# YY2 (YY2 transcription factor)

Organism: Homo sapiens
Source: ChEA3 tissue library, urinary
Content: genes co-expressed with the factor in samples of this tissue

Co-expressed genes (300):
MINAR1, MBTPS2, MAP7D3, RAET1K, MTFR2, DRP2, MCTS2, RP11-381E24.1, SPDL1, TTC41P, CEP55, GOLGA8S, E2F7, POP1, DDIAS, MIP, ECD, CCT6A, RECQL, SHCBP1, KIF18A, DDX21, PSMD12, CTAGE7P, PRR11,
HNRNPA1P16, IKBIP, NPM1P9, POLR1G, SHLD2P3, PSMB2, PAX6, LL0XNC01-116E7.1, LRRC59, MRPL3, CIP2A, DIAPH3, ZWINT, RLIG1, CCT5, TRIP13, NOP2, DBF4, AGGF1P2, ZWILCH, SLC35G1, RINT1, DLX1, ECT2, PBK,
CDCA3, KIFBP, PRC1, RAB41, CKAP2, EME1, RP11-529A4.4, ANLN, RRP12, FARSB, RACGAP1, MYBL1, E2F6, SPC25, PTPN11, DAP3, ABCF2, KPNA2, BORA, BRIX1, GNL2, TPX2, VKORC1L1, KIF4A, STIL,
CCNB3, POLR1F, MRTO4, RUMY4, DEGS1, POLE3, DEPDC1, DSN1, JPT2, ARHGAP11A, GOLGA6L10, ULBP3, TIGAR, PIGW, MAGEB18, GTPBP4, NRIP3, TARS1, C10orf88, CCDC137, DNTTIP2, GPR180, NOLC1, AC004381.6, KCNQ5,
NUDT5, MELK, DCLRE1B, KNSTRN, KIF23, ORC5, UTP14A, KIF14, DTL, PCGF6, NUF2, DDX31, ZNF215, WBP1LP2, AURKA, HJURP, FKTN, CDK1, SGTB, CSE1L, AC069282.6, NEIL3, RGS20, CCNE2, CENPA,
GOLGA8CP, TSR1, LIN9, POLA2, CENPI, CCT3, GTF2H3, ZNF887P, ARHGAP22, KIF11, NCAPG, RAB9B, FAF2, PACRGL, CXorf58, RPP40, CBLL2, TSSK5P, NRAS, HMMR, RRM2, RARS1, CDCA7, RHEBP2, NANOGNBP3,
MTERF3, FIGNL1, MCMBP, RP11-121C6.4, CKLF-CMTM1, VAMP7, UCHL1, TCOF1, RUMY1, EIF5A2, CENPQ, METTL15P3, NSUN2, DPY19L1, SGO2, TBL2, RP11-577H5.1, NOL11, C9orf40, GTSE1, PDSS1, TPI1P2, RP11-173M1.5, EPRS1, RP11-497J7.4,
NCAPG2, WDR3, AC152010.1, PUS7, BYSL, LRR1, SMC2, TFG, DCAF4, CKAP2L, GGTA2P, CDCA8, UBE2T, PA2G4, SMC4, SKA1, TFAM, TOPBP1, VPS33A, XPOT, HAUS6, DUS4L, ABITRAM, MRM2, FTSJ1,
OLA1, ZBTB2, GARS1, RP11-208P4.1, TTK, SKA3, PLA2G12AP1, CORO1C, PLAC8L1, PLK4, HCCS, PPP1R26P2, RP3-403A15.5, BUB3, PSMD14, MTPN, GOLGA8G, RP11-56P9.10, STIP1, PWP1, RP11-189G24.2, HAT1, IARS1, DDX18, CPOX,
AP3M1, AC004967.7, RFC5, RP11-313I2.5, RP11-564D11.3, CDC45, PTDSS1, BRS3, MAP6D1, RHOQP1, KIF20A, CCNA2, RRM1, IFIT1P1, RTL9, SLITRK2, GOLT1B, PAICS, RFC2, CTPS1, LL0XNC01-116E7.5, RAD54L, CCNB1, MCM4, ITIH6,
PTGES3, U82695.5, IRAK1, HARBI1, OTX1, CENPO, NXPE3, FXN, FTSJ3, COPS7B, SLC9A3P3, PLAAT1, CTC-441N14.4, CALU, USP14, NME1, SLC35F2, ERCC6L, RPAP3, SCML1, BCAP29, EFTUD2, YARS1, MAD2L1, VBP1,
MYBL2, PPA1, FAXC, DPH2, DNMT1, YWHAG, LTV1, ZNF602P, FBXO4, RBL1, PRPF4, CDC27, IMPDH1, KIF20B, OPN1SW, BIRC5, PSMD2, HPRT1, TRAF2, C5orf34, GS1-393G12.13, SETD7, DARS2, PSMD1, ORC1
